Gene set: Snowflake vitreoretinal degeneration ORPHA:91496
Species: Homo sapiens
Database: Enrichr library Orphanet Augmented 2021
Set type: genes associated with a disease
Resource: http://www.orphadata.org/

Genes (101):
AC002400 AC002543 AC003989 AC069063 AC079807 AC092881 AC159540 ADAM32 ADAMTSL3 AGO3 AKAP9 ANKRD36 ANKRD36B ANKRD36BP2 ANKRD36C AP000769 AP004289 AP004290 ASH1L ASPA ASTN2 ATAD2B ATP9B B4GALNT2 BAZ2B
BIRC6 BMP2KL BRD7P4 BRWD1 BTBD18 CBX5P1 CCDC122 CCDC144BP CEP350 CYP3A5 DDX18P5 EYS FAM228B FRK FSIP2 GPR22 GPR52 H1-4 HNRNPRP1 INO80D INTU KCNJ13 KIAA1328 KMT2C KPNA5
KRT18P31 MDM4 METTL21AP1 MFSD1P1 MIPOL1 NANOGP5 NIP7P3 NOPCHAP1 PDHA1P1 PDSS1P1 PHC3 PIGFP2 POLHP1 POU5F2 PSMD10P1 QRSL1P3 RAD17P2 RAD51AP1P1 RC3H1 RLIMP1 RPAP2 SHPRH SMAD2 SMARCE1P1 SMG1P1
SMG1P3 SNRPGP18 SPATA31G1 SPATA6L TAF9BP1 TAS2R13 TAS2R18P TAS2R30 TAS2R43 TAS2R46 TAS2R50 TAS2R63P TAS2R64P TATDN1P1 TBC1D32 TIGD1 TMEM14EP TNPO1P1 TNRC6B UHRF2P1 VPS13B WDPCP ZNF292 ZNF451 ZNF460
ZNF75BP
